# fused eyes

Organism: Xenopus laevis
Source: Xenbase phenotype annotations

Any abnormal fusion of the eye and the eye.

Genes whose perturbation gives this phenotype (3):
- atp6v0c.L (ATPase, H+ transporting, lysosomal 16kDa, V0 subunit c L homeolog): mRNA injection PMID:21761475
- atp6v0c.S (ATPase, H+ transporting, lysosomal 16kDa, V0 subunit c S homeolog): mRNA injection PMID:21761475
- hhex.L (hematopoietically expressed homeobox L homeolog): transgenesis PMID:10804173

Identifier: XPO:0133354
Synonyms: abnormal fusion of eye and eye
